microRNA set: GO0003677 dna binding
Species: Homo sapiens
Database: miEAA, miRWalk GO mature

microRNAs (323):
hsa-let-7a-3p, hsa-let-7a-5p, hsa-let-7b, hsa-let-7b-5p, hsa-let-7c, hsa-let-7c-5p, hsa-let-7d, hsa-let-7d-5p, hsa-let-7e, hsa-let-7e-5p, hsa-let-7f-5p, hsa-let-7g, hsa-let-7g-3p, hsa-let-7g-5p, hsa-let-7i, hsa-let-7i-5p, hsa-miR-1-3p, hsa-miR-100-5p, hsa-miR-101-3p, hsa-miR-101-5p, hsa-miR-103a-3p, hsa-miR-106a-5p, hsa-miR-106b-3p, hsa-miR-106b-5p, hsa-miR-107,
hsa-miR-10a-3p, hsa-miR-10a-5p, hsa-miR-10b-5p, hsa-miR-1180-3p, hsa-miR-122-5p, hsa-miR-1224-3p, hsa-miR-1224-5p, hsa-miR-1225-3p, hsa-miR-1226-3p, hsa-miR-1229-3p, hsa-miR-1236-3p, hsa-miR-124-3p, hsa-miR-125a-3p, hsa-miR-125a-5p, hsa-miR-125b-2-3p, hsa-miR-125b-5p, hsa-miR-126-3p, hsa-miR-1260a, hsa-miR-1260b, hsa-miR-1268a, hsa-miR-127-3p, hsa-miR-128-3p, hsa-miR-1285-3p, hsa-miR-129-5p, hsa-miR-1292-5p,
hsa-miR-1296-5p, hsa-miR-1301-3p, hsa-miR-1303, hsa-miR-1307-3p, hsa-miR-130a-3p, hsa-miR-130b-3p, hsa-miR-130b-5p, hsa-miR-132-3p, hsa-miR-133a-3p, hsa-miR-133b, hsa-miR-134-5p, hsa-miR-135a-5p, hsa-miR-135b-5p, hsa-miR-137-3p, hsa-miR-138-5p, hsa-miR-140-3p, hsa-miR-140-5p, hsa-miR-141-3p, hsa-miR-142-3p, hsa-miR-142-5p, hsa-miR-143-3p, hsa-miR-144-3p, hsa-miR-145-5p, hsa-miR-146a-5p, hsa-miR-148a-3p,
hsa-miR-148b-3p, hsa-miR-149-3p, hsa-miR-149-5p, hsa-miR-150-5p, hsa-miR-151a-3p, hsa-miR-151a-5p, hsa-miR-152-3p, hsa-miR-153-3p, hsa-miR-155-5p, hsa-miR-15a-5p, hsa-miR-15b-5p, hsa-miR-16-2-3p, hsa-miR-16-5p, hsa-miR-17-3p, hsa-miR-17-5p, hsa-miR-181a-2-3p, hsa-miR-181a-3p, hsa-miR-181a-5p, hsa-miR-181b-5p, hsa-miR-181d-5p, hsa-miR-182-5p, hsa-miR-183-5p, hsa-miR-184, hsa-miR-185-5p, hsa-miR-186-5p,
hsa-miR-18a-3p, hsa-miR-18a-5p, hsa-miR-18b-5p, hsa-miR-1914-3p, hsa-miR-1914-5p, hsa-miR-192-5p, hsa-miR-193a-3p, hsa-miR-193a-5p, hsa-miR-193b-3p, hsa-miR-194-5p, hsa-miR-195-5p, hsa-miR-196a-5p, hsa-miR-196b-5p, hsa-miR-197-3p, hsa-miR-198, hsa-miR-199a-3p, hsa-miR-199a-5p, hsa-miR-199b-5p, hsa-miR-19a-3p, hsa-miR-19b-3p, hsa-miR-200a-3p, hsa-miR-200b-3p, hsa-miR-200c-3p, hsa-miR-202-3p, hsa-miR-203a-3p,
hsa-miR-204-5p, hsa-miR-205-5p, hsa-miR-208a-3p, hsa-miR-20a-5p, hsa-miR-20b-5p, hsa-miR-21-5p, hsa-miR-210-3p, hsa-miR-2110, hsa-miR-212-3p, hsa-miR-214-3p, hsa-miR-215-5p, hsa-miR-217-5p, hsa-miR-218-5p, hsa-miR-22-3p, hsa-miR-22-5p, hsa-miR-221-3p, hsa-miR-222-3p, hsa-miR-223-3p, hsa-miR-224-5p, hsa-miR-23a-3p, hsa-miR-23b-3p, hsa-miR-23b-5p, hsa-miR-24-3p, hsa-miR-25-3p, hsa-miR-25-5p,
hsa-miR-26a-5p, hsa-miR-26b-5p, hsa-miR-27a-3p, hsa-miR-27b-3p, hsa-miR-27b-5p, hsa-miR-28-3p, hsa-miR-28-5p, hsa-miR-296-3p, hsa-miR-29a-3p, hsa-miR-29b-3p, hsa-miR-29c-3p, hsa-miR-301a-3p, hsa-miR-301b-3p, hsa-miR-302b-3p, hsa-miR-302d-3p, hsa-miR-30a-3p, hsa-miR-30a-5p, hsa-miR-30b-3p, hsa-miR-30b-5p, hsa-miR-30c-1-3p, hsa-miR-30c-2-3p, hsa-miR-30c-5p, hsa-miR-30d-5p, hsa-miR-30e-5p, hsa-miR-31-5p,
hsa-miR-3140-3p, hsa-miR-3144-3p, hsa-miR-3176, hsa-miR-3177-3p, hsa-miR-3187-3p, hsa-miR-32-5p, hsa-miR-3200-3p, hsa-miR-320a-3p, hsa-miR-320b, hsa-miR-320c, hsa-miR-324-3p, hsa-miR-324-5p, hsa-miR-326, hsa-miR-328-3p, hsa-miR-330-3p, hsa-miR-330-5p, hsa-miR-331-3p, hsa-miR-335-5p, hsa-miR-337-3p, hsa-miR-338-3p, hsa-miR-339-5p, hsa-miR-33a-5p, hsa-miR-33b-5p, hsa-miR-340-3p, hsa-miR-340-5p,
hsa-miR-342-3p, hsa-miR-342-5p, hsa-miR-345-5p, hsa-miR-346, hsa-miR-34a-5p, hsa-miR-34b-3p, hsa-miR-34b-5p, hsa-miR-34c-5p, hsa-miR-361-3p, hsa-miR-361-5p, hsa-miR-3615, hsa-miR-362-3p, hsa-miR-362-5p, hsa-miR-3620-3p, hsa-miR-365a-3p, hsa-miR-369-5p, hsa-miR-370-3p, hsa-miR-372-3p, hsa-miR-373-3p, hsa-miR-374a-3p, hsa-miR-374a-5p, hsa-miR-374b-5p, hsa-miR-375-3p, hsa-miR-376a-5p, hsa-miR-378a-3p,
hsa-miR-378a-5p, hsa-miR-380-5p, hsa-miR-383-5p, hsa-miR-3909, hsa-miR-409-3p, hsa-miR-421, hsa-miR-422a, hsa-miR-423-3p, hsa-miR-423-5p, hsa-miR-424-3p, hsa-miR-424-5p, hsa-miR-425-3p, hsa-miR-425-5p, hsa-miR-4284, hsa-miR-429, hsa-miR-4324, hsa-miR-433-3p, hsa-miR-449a, hsa-miR-449c-5p, hsa-miR-450a-5p, hsa-miR-450b-5p, hsa-miR-451a, hsa-miR-454-3p, hsa-miR-455-3p, hsa-miR-483-3p,
hsa-miR-484, hsa-miR-485-3p, hsa-miR-485-5p, hsa-miR-488-5p, hsa-miR-491-5p, hsa-miR-494-3p, hsa-miR-497-5p, hsa-miR-499a-5p, hsa-miR-500a-5p, hsa-miR-501-3p, hsa-miR-501-5p, hsa-miR-502-3p, hsa-miR-503-5p, hsa-miR-504-5p, hsa-miR-505-3p, hsa-miR-505-5p, hsa-miR-519d-3p, hsa-miR-520c-3p, hsa-miR-522-3p, hsa-miR-524-5p, hsa-miR-532-3p, hsa-miR-548aa, hsa-miR-548b-3p, hsa-miR-590-3p, hsa-miR-598-3p,
hsa-miR-605-5p, hsa-miR-608, hsa-miR-612, hsa-miR-613, hsa-miR-615-3p, hsa-miR-625-3p, hsa-miR-625-5p, hsa-miR-629-3p, hsa-miR-629-5p, hsa-miR-636, hsa-miR-637, hsa-miR-652-3p, hsa-miR-660-5p, hsa-miR-663a, hsa-miR-664a-3p, hsa-miR-671-3p, hsa-miR-671-5p, hsa-miR-675-5p, hsa-miR-7-1-3p, hsa-miR-7-5p, hsa-miR-708-5p, hsa-miR-744-5p, hsa-miR-760, hsa-miR-765, hsa-miR-766-3p,
hsa-miR-769-3p, hsa-miR-769-5p, hsa-miR-802, hsa-miR-874-3p, hsa-miR-877-3p, hsa-miR-877-5p, hsa-miR-885-5p, hsa-miR-9-3p, hsa-miR-9-5p, hsa-miR-92a-3p, hsa-miR-92b-3p, hsa-miR-92b-5p, hsa-miR-93-3p, hsa-miR-93-5p, hsa-miR-935, hsa-miR-940, hsa-miR-941, hsa-miR-96-5p, hsa-miR-98-5p, hsa-miR-99a-3p, hsa-miR-99a-5p, hsa-miR-99b-3p, hsa-miR-99b-5p
